respiratory chain complex I
Candidozyma auris, Gene Ontology annotations

Respiratory chain complex I is an enzyme of the respiratory chain. It consists of several polypeptide chains and is L-shaped, with a horizontal arm lying in the membrane and a vertical arm that projects into the matrix. The electrons of NADH enter the chain at this complex.

Identifier: GO:0045271
Synonyms: NADH dehydrogenase (ubiquinone) complex; NADH dehydrogenase complex (ubiquinone); NADH-Q oxidoreductase complex
Parent terms: is a NADH dehydrogenase complex; is a respiratory chain complex; is a transmembrane transporter complex
Aspect: cellular component
Evidence codes: IEA electronic annotation

Genes annotated directly (1):
- B9J08_003246: part of, IEA
